Organism: Homo sapiens
Source: miEAA, miRTarBase mature

microRNAs (21):
- hsa-miR-100-5p
- hsa-miR-15b-5p
- hsa-miR-16-5p
- hsa-miR-186-5p
- hsa-miR-18a-5p
- hsa-miR-23b-3p
- hsa-miR-26a-5p
- hsa-miR-3125
- hsa-miR-3148
- hsa-miR-320a-3p
- hsa-miR-323a-3p
- hsa-miR-331-3p
- hsa-miR-342-3p
- hsa-miR-3658
- hsa-miR-378a-3p
- hsa-miR-3916
- hsa-miR-4728-3p
- hsa-miR-615-3p
- hsa-miR-652-3p
- hsa-miR-6859-5p
- hsa-miR-8075

microRNA set: TCP1
